PRDM2 (PR/SET domain 2)
Homo sapiens, ChEA3 tissue library, circulatory

Content: genes co-expressed with the factor in samples of this tissue

Co-expressed genes (300):
WNK1, ATXN2, POGZ, LATS1, GPATCH8, ATXN7, SOS1, KMT2A, SCAF11, RBM33, SETD5, QKI, ARID1B, PIAS1, NIPBL, SPDYE16, USP49, NFAT5, NFX1, SPDYE5, SPEN, CREB5, GATAD1, BMS1P1, RNPC3,
USF3, DHX36, ARHGAP26, AAK1, SMG1, ZNF154, RCOR3, FOXN3, C2CD3, ZNF445, TUT4, CARINH, NPIPB5, CFLAR, PTPN12, STK33, EMSY, PRRC2C, MYORG, EPPIN, MUC20, TERF1, NPIPB4, ZNF791, UBN2,
KLF8, GOSR1, CYB5R5, FAM241A, ASB4, CDKL5, ZNF708, TTC7B, AC024560.3, REV3L, KMT2C, NPAP1, SEMA6A, SERPINA10, LRRTM2, OLA1P3, ZNF529, ANKLE1, ATP10B, MCF2L, MAK, SPATA6L, APOL4, RBMS1, MLLT10,
PCDHA4, ZNF480, RP11-153M7.3, ACSM2A, OPHN1, TMEM192, NUDT16L2P, MTRFR, TPH2, POU5F2, SPARCL1, PPTC7, CBLB, FGF13, WAC, FRA10AC1, ZEB2, RPAP2, BPTF, TTC34, TSHZ2, PHC3, C4BPB, SYT15, PAPOLA,
LHFPL5, CYSLTR2, NXNL2, DPY19L2P2, LPP, ZNF37A, CRTC3, MPPED2, HIPK2, PARP15, L2HGDH, DYNAP, ARL17A, SPATA6, MBD5, TMC2, CTD-2311M21.2, RGMA, LRCH3, UNC80, BLOC1S6, ASH1L, IGFL4, NPEPPS, KLRD1,
KRABD5, B4GALNT2, CTD-2554C21.2, FAM47E, CCDC125, HLA-L, ABHD12B, CCDC30, SPDYE1, MPV17L, ZC3H11D, IGF2, PROX1, AC073333.1, TRAPPC3L, SORCS1, POU2F1, EP300, CYSLTR1, ZNF431, MYSM1, DDHD1, ACSBG1, NOPCHAP1, NR2C2,
DLEU1, RP11-9J18.1, AKR1B15, AK9, AFF4, FAR2P2, HIPK3, RP11-226E21.4, TET2, HEYL, N4BP2L2, CD180, PEAK1, LONRF2, NEURL1B, GALR1, ABI2, AEBP2, NHLRC2, CFAP69, ZNRF2, XRCC2, XKR4, GPR155, A2M,
COL28A1, RP11-157K17.5, HECTD2, RP11-484L7.2, TIGD1, CYB5R4, PDE7A, PPM1L, PARP6, HTN1, ABCC9, ZNF782, AL136097.1, GOLGA2P5, CYP46A1, LDHAL6CP, GLB1L3, AC008072.1, DELEC1, SYNE2, POLR2J3, CFL1P1, NCOA6, MBNL3, CLN5,
GLUL, ADAM32, EIF4E3, GADL1, KCNJ13, ZNF562, ZNF506, ZNF91, ZDHHC15, HELB, AGO3, ZSCAN30, NEDD4, CD302, TRIM56, ZBTB44, AFF1, RP11-124L9.2, SZT2, TENT2, ZNF814, SLC1A3, UTS2B, DIP2C-AS1, KCNV1,
ENPEP, LECT2, SHPRH, ZNF347, RP11-308D16.2, PDE6A, MKLN1, FAM13B, ABO, PFN1P2, PPP5D1P, TMEM45A, RP11-358D17.1, ACSM2B, RAB21, C4orf36, SOX5, NPIPB9, CAPS2, GARNL3, SULT1C5P, KYNU, GAS7, SSBP2, STARD9,
TCEANC2, EFCAB5, SHISA9, ZNF326, HOOK3, LASP1NB, TLL2, NUFIP2, VAMP4, CLMN, RP11-749H20.3, INO80D, SHOC1, MTARC1, TEX9, MED28, PRRG4, CLEC4E, KCNB1, GOLGA4, ANKRD20A19P, SECISBP2, CCDC69, APOL6, EDNRB,
REL, AQP7, KAT2B, STK3, KANSL1L, SREK1, CCDC122, AP002962.1, GRK3, BAZ2B, RP11-453N18.1, KAT6A, TSC22D2, ZNF800, ZNF107, AC092881.1, SGK3, RP11-455G16.1, POLR1HASP, ZNF44, PHIP, ZBTB20, CD163, ASPA, ORC4
